# Congenital Erythropoietic Porphyria (CEP) or Gunther Disease

Organism: Homo sapiens
Source: SMPDB, Enrichment Map gene sets

Genes (16):
COX15 PPOX UGT2B11 COX10 ALAS1 BLVRA GUSB UROD HMBS FLVCR2 FECH ALAD UROS CPOX FTMT HMOX1

Identifier: SMP0000345
